Organism: Homo sapiens
Source: miEAA, miRPathDB Reactome mature

microRNAs (1):
hsa-miR-6757-3p

microRNA set: RA biosynthesis pathway
